Ceramide (d18:1/22:0)
Homo sapiens, Harmonizome dataset HMDB Metabolites of Enzymes

Link: http://www.hmdb.ca/metabolites/HMDB04952
Set type: metabolite
Association: protein-metabolite associations by manual literature curation
Measurement: association by literature curation

Genes (68):
- CERK (ceramide kinase)
- B3GNT5 (UDP-GlcNAc:betaGal beta-1,3-N-acetylglucosaminyltransferase 5)
- SMPD4 (sphingomyelin phosphodiesterase 4)
- PIGC (phosphatidylinositol glycan anchor biosynthesis class C)
- NSMAF (neutral sphingomyelinase activation associated factor)
- GLTPD2 (glycolipid transfer protein domain containing 2)
- LBP (lipopolysaccharide binding protein)
- ABCA7 (ATP binding cassette subfamily A member 7)
- CERT1 (ceramide transporter 1)
- GBA2 (glucosylceramidase beta 2)
- PIGQ (phosphatidylinositol glycan anchor biosynthesis class Q)
- PIGB (phosphatidylinositol glycan anchor biosynthesis class B)
- SPHK1 (sphingosine kinase 1)
- PLPP2 (phospholipid phosphatase 2)
- CERS1 (ceramide synthase 1)
- ACER2 (alkaline ceramidase 2)
- CD1C (CD1c molecule)
- PIGA (phosphatidylinositol glycan anchor biosynthesis class A)
- PIGO (phosphatidylinositol glycan anchor biosynthesis class O)
- ASAH1 (N-acylsphingosine amidohydrolase 1)
- CD1A (CD1a molecule)
- ENPP7 (ectonucleotide pyrophosphatase/phosphodiesterase 7)
- SGPL1 (sphingosine-1-phosphate lyase 1)
- SMPD1 (sphingomyelin phosphodiesterase 1)
- PLEKHA8P1 (pleckstrin homology domain containing A8 pseudogene 1)
- PIGT (phosphatidylinositol glycan anchor biosynthesis class T)
- PIGW (phosphatidylinositol glycan anchor biosynthesis class W)
- B3GALT5 (beta-1,3-galactosyltransferase 5)
- LCT (lactase)
- GALC (galactosylceramidase)
- PIGX (phosphatidylinositol glycan anchor biosynthesis class X)
- UGCG (UDP-glucose ceramide glucosyltransferase)
- CPTP (ceramide-1-phosphate transfer protein)
- PIGK (phosphatidylinositol glycan anchor biosynthesis class K)
- GM2A (ganglioside GM2 activator)
- PIGF (phosphatidylinositol glycan anchor biosynthesis class F)
- CD1E (CD1e molecule)
- GLTP (glycolipid transfer protein)
- GBGT1 (globoside alpha-1,3-N-acetylgalactosaminyltransferase 1 (FORS blood group))
- KLRB1 (killer cell lectin like receptor B1)
- PIGY (phosphatidylinositol glycan anchor biosynthesis class Y)
- PIGM (phosphatidylinositol glycan anchor biosynthesis class M)
- SMPD2 (sphingomyelin phosphodiesterase 2)
- PIGZ (phosphatidylinositol glycan anchor biosynthesis class Z (Gwada blood group))
- NPC2 (NPC intracellular cholesterol transporter 2)
- ASAH2B (N-acylsphingosine amidohydrolase 2B)
- PIGU (phosphatidylinositol glycan anchor biosynthesis class U)
- ASAH2 (N-acylsphingosine amidohydrolase 2)
- ACER1 (alkaline ceramidase 1)
- PIGP (phosphatidylinositol glycan anchor biosynthesis class P)
- PIGV (phosphatidylinositol glycan anchor biosynthesis class V)
- PIGG (phosphatidylinositol glycan anchor biosynthesis class G (EMM blood group))
- CD1D (CD1d molecule)
- PLPP1 (phospholipid phosphatase 1)
- CD1B (CD1b molecule)
- PIGL (phosphatidylinositol glycan anchor biosynthesis class L)
- PIGN (phosphatidylinositol glycan anchor biosynthesis class N)
- PLEKHA8 (pleckstrin homology domain containing A8)
- PLPP3 (phospholipid phosphatase 3)
- SGMS1 (sphingomyelin synthase 1)
- GBA1 (glucosylceramidase beta 1)
- CERS5 (ceramide synthase 5)
- GPAA1 (glycosylphosphatidylinositol anchor attachment 1)
- UGT8 (UDP glycosyltransferase 8)
- PIGS (phosphatidylinositol glycan anchor biosynthesis class S)
- SGMS2 (sphingomyelin synthase 2)
- PIGH (phosphatidylinositol glycan anchor biosynthesis class H)
- SMPD3 (sphingomyelin phosphodiesterase 3)
